Organism: Homo sapiens
Source: Enrichr library GWAS Catalog 2025
Set type: genes mapped to variants associated with a trait
Resource: https://www.ebi.ac.uk/gwas

Genes (11):
NREP, LRRC34, PCNX2, TERT, NKX2-1, SMAD3, STN1, NRG1, MBIP, FOXE1, EPB41L4A

Set: THYROID CANCER
